vesicle cytoskeletal trafficking (GO:0099518)
Homo sapiens, miEAA, GO Annotations indirect mature

microRNAs (33):
- hsa-miR-3187-5p
- hsa-miR-4449
- hsa-miR-548aj-5p
- hsa-miR-335-5p
- hsa-miR-939-3p
- hsa-miR-548aw
- hsa-miR-5189-5p
- hsa-miR-4439
- hsa-miR-548g-5p
- hsa-miR-548f-5p
- hsa-miR-661
- hsa-miR-25-3p
- hsa-miR-6855-3p
- hsa-miR-612
- hsa-miR-224-5p
- hsa-miR-134-5p
- hsa-miR-2110
- hsa-miR-3118
- hsa-miR-3136-5p
- hsa-miR-653-3p
- hsa-miR-92b-3p
- hsa-miR-32-5p
- hsa-miR-6860
- hsa-let-7b-5p
- hsa-miR-548x-5p
- hsa-miR-1285-3p
- hsa-miR-92a-3p
- hsa-miR-1234-3p
- hsa-miR-6857-3p
- hsa-miR-7107-5p
- hsa-miR-4513
- hsa-miR-1468-3p
- hsa-miR-6507-3p
